Set: KYSE510_OESOPHAGUS
Species: Homo sapiens
Database: Harmonizome dataset CCLE Cell Line Proteomics
Description: Esophageal Squamous Cell Carcinoma cell line (Cancer Cell Line Encyclopedia)
Link: https://depmap.org/portal/cell_line/KYSE510_OESOPHAGUS
Set type: cell line
Association: gene-cell line associations by differential expression of genes across cell lines
Measurement: protein expression by mass spectrometry

Genes (324):
PCBD2, RBL2, MALT1, CHST3, HTRA2, KHSRP, C15orf40, CDKN2A, GSDME, FAAH, C9orf78, MSI2, NRBP1, STEAP2, MAZ, DGKH, ARVCF, SAMD4B, CCDC51, PDZK1, CRYZL1, MGLL, ITGB5, ECSIT, CDC23,
OTULINL, GTPBP3, JAG2, IRGQ, IGFN1, FNIP1, ACSL6, QRSL1, MAP4K5, WDR24, NDUFC2, EDRF1, KIF20A, ATG9A, NUTF2, FAM120A, CMSS1, PHRF1, SF3B6, HTRA1, LRBA, MRPS17, TFDP2, TAF5L, CEP350,
NIPBL, RSU1, PSMD12, NAGPA, HEATR6, NELL1, NELFCD, CLEC11A, SIRT2, ANKRD46, SAP30BP, MYEF2, AHNAK, TBC1D5, JAM3, HSD17B11, PSEN1, POT1, BTBD2, GLUD1, AMDHD2, AMFR, MFAP1, INSL6, ZFYVE19,
SIRPA, B3GNT2, ACACA, MACF1, FHIP2B, GAS6, CPEB4, CWF19L2, RNF7, GLS, RPS5, LSM7, ARHGAP25, AS3MT, OSGEP, CLIP1, SLC25A24, XPO6, NDRG2, BPTF, PBLD, RPS8, ABCF2, PRDM2, PUSL1,
SPTBN1, IRF2BP2, UCHL3, DCAF6, COL4A2, CLASP1, CCS, SIKE1, EIF4G2, ZNRF2, APOA1, AP3M2, KIFC3, TCF3, MRPS16, RGN, CCDC25, VPS18, PPP2CB, NLRP6, CORO6, INTS11, NDUFAB1, KDM5D, RPL13,
SYNE1, RASEF, RNASEL, LYPLA2, STX16, TMEM167A, PLAA, GPKOW, UHRF2, ANKRD22, ILF3, MYORG, DYNLRB1, CALU, RTN1, NUMA1, NR2F2, PLA2G15, SF3B2, SLC12A5, NT5E, TBC1D24, CALCOCO2, PPIA, PDHB,
INIP, CPQ, SMARCD3, ACTL6A, PLPP3, H1-5, THADA, TWF2, TPP1, DIAPH1, PRP4K, EIF4G3, LSM10, SDF2, TLN1, XPC, PRSS23, FMNL3, SEZ6L2, CEP135, MRPL51, JMJD1C, WIPI2, MYH7B, SLC25A16,
ANKS1B, PIBF1, NUP153, FASTKD5, PRDX2, TECPR2, HPF1, ZDHHC6, RAMAC, LACTB, MEX3C, GIGYF2, ATXN1, LONP1, ACAD11, GOLGB1, PRAG1, PPID, GNAQ, MTRFR, PRDX6, NUDT4, PDE12, CACTIN, DHX16,
ZDHHC20, ANXA3, SLC4A7, FOXO3, THSD4, PSMD1, GLOD4, SRC, WDR62, POFUT4, CLPB, PDE4DIP, MBTD1, PHKA1, RNF213, NEFM, CAD, DTNB, SIRT7, RPS18, ZNF654, CEP131, DENND4C, APC2, FAS,
METAP1, AUP1, HNRNPK, MTA3, RPS15, RENBP, COL4A1, ACD, CYFIP1, LPIN3, SBF2, SLC25A33, NFE2L1, PRPS2, LSM8, SUMO2, EMC10, ITPKB, XRCC1, RAVER1, GNAS, TAF6L, PALM2AKAP2, UBA6, DDX52,
NUDT16, TGOLN2, GPRC5C, NHLRC3, ANKIB1, ZKSCAN4, PEX19, EXOSC7, COPS5, CHMP1B, TPP2, RNF220, ZFAND3, RABL3, EIF1AD, NEDD4L, PPA2, PAPOLG, DCT, GCC2, UBE2L3, RAB27A, NEFH, PDS5A, SRF,
SPR, CASP9, KMT2E, MRPS12, WRNIP1, GRAMD1B, ABHD6, XRCC6, NUP37, LDLR, NUCLEOLIN, RABEP2, CCDC47, BCAP31, SYNCRIP, ZNF446, MTA2, RASA1, SLC43A3, BRPF3, APOOL, STC1, KHDRBS1, PARS2, MET,
PSMC3IP, YIPF3, HDLBP, CLN5, MRPL41, FEZ2, URI1, STAMBP, RHOT2, ZNF282, CHD1L, PCMTD1, MRPL50, GIT1, TSPAN15, TRPV2, PHF20L1, PXN, KBTBD7, TEPSIN, NONO, PARN, PYROXD1, PYCARD
